rapadilino syndrome
Homo sapiens, GenCC gene-disease validity submissions

Identifier: MONDO:0009955

Genes (1):
- RECQL4 (RecQ like helicase 4): strong (autosomal recessive, Genomics England PanelApp) PMID:12612652 PMID:12734318; supportive (autosomal recessive, Orphanet) PMID:12952869 PMID:18716613; strong (autosomal recessive, PanelApp Australia) PMID:35025765
